# monocarboxylate:sodium symporter activity

Organism: Bos taurus
Source: Gene Ontology annotations
Aspect: molecular function
Evidence codes: ISS sequence or structural similarity

Enables the transfer of a solute or solutes from one side of a membrane to the other according to the reaction: monocarboxylate(out) + Na+(out) = monocarboxylate(in) + Na+(in).

Genes annotated directly (1):
- SLC5A12 (solute carrier family 5 member 12): enables, ISS

Further genes annotated to more specific terms (2):
- SLC5A6 (solute carrier family 5 member 6)
- SLC6A8 (solute carrier family 6 member 8)

Identifier: GO:0140161
Parent terms: is a organic acid:sodium symporter activity; is a monocarboxylic acid transmembrane transporter activity
Child terms with annotated genes: creatine:sodium symporter activity (1); pantothenate:sodium symporter activity (1)
